Organism: Homo sapiens
Source: Harmonizome dataset Reactome Pathways 2014
Set type: pathway

Genes (7):
TCF7L1, MYC, CTNNB1, TCF7L2, LEF1, AXIN2, TCF7

Gene list: binding of TCF/LEF:CTNNB1 to target gene promoters
Link: http://www.reactome.org/PathwayBrowser/#/R-HSA-4411364
